# benign prostatic hypertrophy

Organism: Homo sapiens
Source: Harmonizome dataset GAD Gene-Disease Associations
Set type: disease
Association: gene-disease associations curated from genetic association studies
Measurement: genetic association by data aggregation from genome-wide association and other genetic association studies

A non-cancerous nodular enlargement of the prostate gland. It is characterized by the presence of epithelial cell nodules, and stromal nodules containing fibrous and smooth muscle elements. It is the most common urologic disorder in men, causing blockage of urine flow.. A disease caused by hyperplastic process of non-transformed prostatic cells.|Increase in constituent cells in the PROSTATE, leading to enlargement of the organ (hypertrophy) and adverse impact on the lower urinary tract function. This can be caused by increased rate of cell proliferation, reduced rate of cell death, or both. (Experimental Factor Ontology, EFO_0000284)

Genes (1):
ADRA1A
